Organism: Pseudomonas aeruginosa PAO1
Source: Gene Ontology annotations
Aspect: molecular function
Evidence codes: IBA biological aspect of ancestor; IEA electronic annotation; ISS sequence or structural similarity

Genes annotated directly (3):
- PA3516 (adenylosuccinate lyase): enables, IBA
- purB (adenylosuccinate lyase): enables, ISS; IEA
- PA3517 (adenylosuccinate lyase): enables, IBA

GO term: (S)-2-(5-amino-1-(5-phospho-D-ribosyl)imidazole-4-carboxamido) succinate lyase (fumarate-forming) activity
Catalysis of the reaction: (S)-2-(5-amino-1-(5-phospho-D-ribosyl)imidazole-4-carboxamido)succinate = fumarate + 5-amino-1-(5-phospho-D-ribosyl)imidazole-4-carboxamide.
Identifier: GO:0070626
Parent terms: is a amidine-lyase activity
